Organism: Homo sapiens
Source: Orphanet rare diseases and associated genes

Associated genes (11):
- MT-ATP6 (mitochondrially encoded ATP synthase 6): disease-causing germline mutation(s), PMID:19433277 PMID:20301352
- MT-ND1 (mitochondrially encoded NADH dehydrogenase 1): disease-causing germline mutation(s), PMID:20301352 PMID:24830958
- MT-ND2 (mitochondrially encoded NADH dehydrogenase 2): disease-causing germline mutation(s), PMID:16738010 PMID:16996290 PMID:20301352
- MT-ND3 (mitochondrially encoded NADH dehydrogenase 3): disease-causing germline mutation(s), PMID:16023078 PMID:20202874 PMID:20301352
- MT-ND4 (mitochondrially encoded NADH dehydrogenase 4): disease-causing germline mutation(s), PMID:20301352 PMID:20502985
- MT-ND5 (mitochondrially encoded NADH dehydrogenase 5): disease-causing germline mutation(s), PMID:11938446 PMID:14520659 PMID:20301352
- MT-ND6 (mitochondrially encoded NADH dehydrogenase 6): disease-causing germline mutation(s), PMID:14595656 PMID:20301352 PMID:23813926
- MT-TK (mitochondrially encoded tRNA lysine): disease-causing germline mutation(s), PMID:20301352 PMID:24374964
- MT-TL1 (mitochondrially encoded tRNA leucine 1 (UUA/G)): disease-causing germline mutation(s), PMID:9323566 PMID:10356136 PMID:20301352
- MT-TV (mitochondrially encoded tRNA valine): disease-causing germline mutation(s), PMID:11799391 PMID:20301352 PMID:24691472
- MT-TW (mitochondrially encoded tRNA tryptophan): disease-causing germline mutation(s), PMID:9266739 PMID:19349200 PMID:20301352

Disease: Mitochondrial DNA-associated Leigh syndrome
Maternally inherited Leigh syndrome is a rare subtype of Leigh syndrome characterized clinically by encephalopathy, lactic acidosis, seizures, cardiomyopathy, respiratory disorders and developmental delay, with onset in infancy or early childhood, and resulting from maternally-inherited mutations in mitochondrial DNA.
Identifier: ORPHA:255210
Parent terms: is a Mitochondrial oxidative phosphorylation disorder due to a point mutation of mitochondrial DNA; is a Neurometabolic disease
